# GO0005550 pheromone binding

Organism: Mus musculus
Source: miEAA, miRWalk GO mature

microRNAs (1):
mmu-miR-206-3p
